Organism: Homo sapiens
Source: Rat Genome Database disease ontology annotations
Evidence codes: EXP inferred from experiment; IAGP association of genotype and phenotype

Genes annotated directly (1):
- TSEN2 (tRNA splicing endonuclease subunit 2): EXP from CTD; IAGP from ClinVar; IAGP from OMIM; 6 more

Disease: pontocerebellar hypoplasia type 2B
A severe pontocerebellar hypoplasia that is characterized by progressive microcephaly, clonus, dysphagia and failure to thrive, has material basis in autosomal recessive inheritance of mutation in the TSEN2 gene.
Identifier: DOID:0060268
Synonyms: PCH2B; TSEN2-RELATED CONDITION
Parent terms: is a autosomal recessive disease; is a pontocerebellar hypoplasia type 2
